Organism: Xenopus laevis
Source: Alliance of Genome Resources disease annotations
Evidence codes: IEA electronic annotation

Associated genes (2):
- tat.L (tyrosine aminotransferase L homeolog): implicated via orthology, IEA based on TAT (Hsa)
- tat.S (tyrosine aminotransferase S homeolog): implicated via orthology, IEA based on TAT (Hsa)

Disease: tyrosinemia type II
A tyrosinemia that has material basis in deficiency of hepatic tyrosine aminotransferase located in the liver and is characterized by keratitis, painful palmoplantar hyperkeratosis, mental retardation, and elevated serum tyrosine levels.
Identifier: DOID:0050725
Synonyms: hereditary tyrosinemia type II; oculocutaneous tyrosinemia; Richner-Hanhart syndrome; Richner-Hanhart syndromes; Richner-Hanhart syndrome, tyrosinosis, oculocutaneous type; type 2 tyrosinemia
Parent terms: is a skin disease; is a liver disease; is a tyrosinemia
